Organism: Caenorhabditis elegans
Source: Alliance of Genome Resources disease annotations
Evidence codes: IEA electronic annotation

Associated genes (1):
- nkcc-1 (Solute carrier family 12 member 1;Solute carrier family 12 member 9): implicated via orthology, IEA based on SLC12A2 (Hsa)

Disease: autosomal dominant nonsyndromic deafness 78
An autosomal dominant nonsyndromic deafness characterized by congenital onset of profound bilateral sensorineural hearing loss affecting all frequencies that has material basis in heterozygous mutation in the carboxy-terminal domain of the SLC12A2 gene on chromosome 5q23.3.
Identifier: DOID:0112159
Synonyms: autosomal dominant deafness 78; DFNA78; HEARING LOSS, AUTOSOMAL DOMINANT 78
Parent terms: is a autosomal dominant nonsyndromic deafness
